# hsa-miR-135a-3p

Organism: Homo sapiens
Source: DIANA-TarBase v9

Targets supported by HITS-CLIP (22):
- ITPK1 (inositol-tetrakisphosphate 1-kinase)
- MAP2 (microtubule associated protein 2)
- PPP6C (protein phosphatase 6 catalytic subunit)
- CELSR3 (cadherin EGF LAG seven-pass G-type receptor 3)
- DNER (delta/notch like EGF repeat containing)
- NFIA (nuclear factor I A)
- ARID1A (AT-rich interaction domain 1A)
- BMPR2 (bone morphogenetic protein receptor type 2)
- PELI1 (pellino E3 ubiquitin protein ligase 1)
- PDCD6IP (programmed cell death 6 interacting protein)
- KMT2C (lysine methyltransferase 2C)
- SLC25A14 (solute carrier family 25 member 14)
- FAM168A (family with sequence similarity 168 member A)
- NEK6 (NIMA related kinase 6)
- DOCK9 (dedicator of cytokinesis 9)
- CSRNP3 (cysteine and serine rich nuclear protein 3)
- ADGRL3 (adhesion G protein-coupled receptor L3)
- ERBB4 (erb-b2 receptor tyrosine kinase 4)
- TNRC6C (trinucleotide repeat containing adaptor 6C)
- AKIP1 (A-kinase interacting protein 1)
- KANSL1 (KAT8 regulatory NSL complex subunit 1)
- FAM168B (family with sequence similarity 168 member B)
